thrombotic thrombocytopenic purpura
Rattus norvegicus, Alliance of Genome Resources disease annotations

An acquired, congenital, or familial disorder caused by PLATELET AGGREGATION with THROMBOSIS in terminal arterioles and capillaries. Clinical features include THROMBOCYTOPENIA; HEMOLYTIC ANEMIA; AZOTEMIA; FEVER; and thrombotic microangiopathy. The classical form also includes neurological symptoms and end-organ damage, such as RENAL FAILURE.

Identifier: DOID:10772
Synonyms: congenital microangiopathic hemolytic anemia; congenital thrombotic thrombocytopenic purpura; deficiency of Upshaw factor; familial thrombotic microangiopathy; Familial Thrombotic Thrombocytopenia Purpura; Familial Thrombotic Thrombocytopenic Purpura
Parent terms: is a thrombophilia; is a Thrombocytopenic Purpura
Evidence codes: IEA electronic annotation; IMP mutant phenotype

Associated genes (7):
- Proc (protein C, inactivator of coagulation factors Va and VIIIa): marker via orthology, IEA based on PROC (Hsa)
- RT1-B (RT1 class II, locus B): implicated via orthology, IEA based on HLA-DQB1 (Hsa)
- Tfpi (tissue factor pathway inhibitor): marker via orthology, IEA based on TFPI (Hsa)
- Adamts13 (ADAM metallopeptidase with thrombospondin type 1 motif, 13): implicated via orthology, IEA based on ADAMTS13 (Hsa) | implicated, IMP (Adamts13<em1Soar>) PMID:41915891; IMP PMID:41915891
- Cd36 (CD36 molecule): marker via orthology, IEA based on CD36 (Hsa)
- RT1-Bb (RT1 class II, locus Bb): implicated via orthology, IEA based on HLA-DQB1 (Hsa)
- Vwf (von Willebrand factor): implicated via orthology, IEA based on VWF (Hsa)
